Organism: Homo sapiens
Source: miEAA, GO Annotations indirect mature

microRNAs (270):
hsa-miR-378g hsa-miR-195-5p hsa-miR-142-3p hsa-miR-424-5p hsa-miR-6780a-3p hsa-let-7b-3p hsa-miR-7114-5p hsa-miR-4726-3p hsa-miR-4666a-3p hsa-miR-3680-3p hsa-miR-4695-5p hsa-miR-5689 hsa-miR-6809-5p hsa-miR-6739-5p hsa-miR-190a-3p hsa-miR-1301-3p hsa-miR-4739 hsa-miR-4263 hsa-miR-376a-5p hsa-miR-548ba hsa-miR-4789-3p hsa-miR-1276 hsa-miR-548a-3p hsa-miR-19b-3p hsa-miR-197-3p
hsa-miR-221-3p hsa-miR-181a-5p hsa-miR-342-3p hsa-miR-93-5p hsa-miR-5011-5p hsa-miR-374b-5p hsa-miR-4712-5p hsa-miR-26b-5p hsa-miR-567 hsa-miR-612 hsa-miR-140-5p hsa-miR-5692b hsa-miR-301a-3p hsa-miR-17-5p hsa-let-7a-5p hsa-miR-338-3p hsa-miR-412-3p hsa-miR-8485 hsa-miR-4282 hsa-miR-5047 hsa-miR-6742-3p hsa-miR-361-3p hsa-miR-616-5p hsa-miR-548g-5p hsa-miR-148a-3p
hsa-miR-7-5p hsa-miR-4310 hsa-miR-5189-5p hsa-miR-2278 hsa-miR-7854-3p hsa-miR-216a-3p hsa-miR-135b-5p hsa-miR-302c-5p hsa-miR-4326 hsa-miR-6875-3p hsa-miR-95-5p hsa-miR-518a-3p hsa-miR-4699-3p hsa-miR-300 hsa-miR-3120-5p hsa-miR-371b-5p hsa-miR-765 hsa-let-7b-5p hsa-miR-23b-3p hsa-miR-548aw hsa-miR-3682-5p hsa-miR-548ar-3p hsa-let-7a-3p hsa-let-7c-5p hsa-miR-466
hsa-miR-4638-3p hsa-miR-545-5p hsa-miR-196b-5p hsa-miR-130a-3p hsa-miR-548ai hsa-miR-676-5p hsa-miR-192-5p hsa-miR-6756-3p hsa-miR-6795-3p hsa-miR-98-3p hsa-miR-106a-5p hsa-miR-4451 hsa-miR-141-3p hsa-miR-6867-5p hsa-miR-4480 hsa-miR-1972 hsa-miR-3609 hsa-miR-561-3p hsa-miR-381-3p hsa-miR-770-5p hsa-miR-1207-3p hsa-miR-3133 hsa-miR-583 hsa-miR-511-3p hsa-miR-122-5p
hsa-miR-4650-5p hsa-miR-3156-5p hsa-miR-4796-3p hsa-miR-6509-5p hsa-miR-4756-5p hsa-miR-6872-3p hsa-miR-301b-3p hsa-miR-182-5p hsa-miR-27b-3p hsa-miR-6783-5p hsa-miR-148b-3p hsa-miR-204-5p hsa-miR-365a-3p hsa-miR-4698 hsa-miR-504-5p hsa-miR-3681-3p hsa-miR-101-3p hsa-miR-4748 hsa-miR-574-5p hsa-miR-128-3p hsa-miR-181c-5p hsa-miR-4295 hsa-miR-153-3p hsa-miR-6838-5p hsa-miR-376b-3p
hsa-miR-6764-5p hsa-miR-519d-3p hsa-let-7g-5p hsa-miR-3127-3p hsa-miR-323a-3p hsa-miR-98-5p hsa-miR-8083 hsa-miR-196a-5p hsa-miR-7975 hsa-miR-204-3p hsa-miR-5087 hsa-miR-3666 hsa-miR-5571-3p hsa-miR-518d-3p hsa-miR-4464 hsa-miR-130b-3p hsa-miR-4311 hsa-miR-6802-5p hsa-miR-3153 hsa-miR-3187-5p hsa-miR-7977 hsa-let-7f-5p hsa-miR-1283 hsa-miR-7156-3p hsa-miR-1468-3p
hsa-miR-6516-5p hsa-miR-134-3p hsa-miR-329-5p hsa-miR-577 hsa-miR-448 hsa-miR-186-5p hsa-miR-10b-5p hsa-miR-7106-5p hsa-miR-27a-3p hsa-miR-7157-5p hsa-miR-200c-3p hsa-miR-518f-3p hsa-miR-8063 hsa-miR-147a hsa-miR-6794-3p hsa-miR-603 hsa-miR-548az-3p hsa-miR-541-5p hsa-miR-1343-3p hsa-miR-106b-5p hsa-miR-369-3p hsa-miR-490-3p hsa-miR-548ah-5p hsa-miR-6837-3p hsa-miR-6887-3p
hsa-miR-103a-3p hsa-miR-194-5p hsa-miR-6134 hsa-miR-3685 hsa-miR-4441 hsa-miR-6881-3p hsa-miR-15a-5p hsa-miR-215-5p hsa-miR-5197-3p hsa-miR-140-3p hsa-miR-6860 hsa-miR-203a-3p hsa-miR-335-5p hsa-miR-3121-3p hsa-miR-26a-5p hsa-miR-10a-5p hsa-miR-4486 hsa-miR-4799-5p hsa-miR-4479 hsa-miR-548aj-5p hsa-miR-3529-5p hsa-miR-373-5p hsa-miR-20b-5p hsa-miR-371a-5p hsa-miR-4266
hsa-miR-376c-3p hsa-miR-526b-3p hsa-miR-374a-5p hsa-miR-5692c hsa-miR-5582-3p hsa-miR-16-5p hsa-miR-1285-3p hsa-miR-4779 hsa-miR-199a-5p hsa-miR-4659b-3p hsa-miR-548ag hsa-miR-4671-3p hsa-miR-552-5p hsa-miR-1304-5p hsa-miR-384 hsa-miR-518b hsa-miR-6749-3p hsa-miR-548f-3p hsa-miR-454-3p hsa-miR-4761-5p hsa-miR-2054 hsa-let-7f-1-3p hsa-miR-939-3p hsa-miR-548f-5p hsa-miR-4668-5p
hsa-miR-548x-5p hsa-let-7d-5p hsa-miR-944 hsa-miR-1915-3p hsa-miR-6783-3p hsa-miR-497-5p hsa-miR-4659a-3p hsa-miR-6733-5p hsa-miR-4270 hsa-miR-6840-3p hsa-miR-1277-5p hsa-miR-3927-3p hsa-miR-4639-3p hsa-miR-6831-5p hsa-miR-107 hsa-miR-570-5p hsa-miR-576-5p hsa-miR-202-5p hsa-miR-24-3p hsa-miR-6852-5p hsa-miR-210-3p hsa-miR-6826-3p hsa-miR-7113-5p hsa-miR-518c-3p hsa-miR-4724-5p
hsa-miR-6888-3p hsa-miR-22-3p hsa-miR-1321 hsa-miR-126-3p hsa-miR-4643 hsa-miR-6800-5p hsa-miR-548e-3p hsa-miR-6754-5p hsa-miR-4709-3p hsa-miR-6080 hsa-miR-6501-3p hsa-miR-297 hsa-miR-29b-1-5p hsa-miR-20a-5p hsa-miR-5571-5p hsa-miR-379-5p hsa-miR-4646-5p hsa-miR-15b-5p hsa-miR-376a-3p hsa-miR-372-5p

microRNA set: activin receptor complex (GO:0048179)
